# dicarboxylic acid biosynthetic process

Organism: Mus musculus
Source: Gene Ontology annotations
Aspect: biological process
Evidence codes: IEA electronic annotation

The chemical reactions and pathways resulting in the formation of dicarboxylic acids, any organic acid containing two carboxyl (-COOH) groups.

Genes annotated directly (2):
- Got1 (glutamic-oxaloacetic transaminase 1, soluble): involved in, IEA
- Got2 (glutamatic-oxaloacetic transaminase 2, mitochondrial): involved in, IEA

Further genes annotated to more specific terms (9):
Aspa, Folh1, Gls, Got1l1, Haao, Htt, Ido1, Kmo, Kynu

Identifier: GO:0043650
Synonyms: dicarboxylate biosynthesis; dicarboxylate biosynthetic process; dicarboxylic acid anabolism; dicarboxylic acid biosynthesis; dicarboxylic acid formation; dicarboxylic acid synthesis
Parent terms: is a dicarboxylic acid metabolic process; is a carboxylic acid biosynthetic process
Child terms with annotated genes: L-aspartate biosynthetic process (4); quinolinate biosynthetic process (5); L-glutamate biosynthetic process (3)
